Organism: Homo sapiens
Source: Harmonizome dataset COMPARTMENTS Text-mining Protein Localization Evidence Scores
Set type: cellular component
Association: protein-cellular component associations from automated text-mining of biomedical literature
Measurement: association by text-mining

Genes (77):
- WAS (WASP actin nucleation promoting factor)
- PLS1 (plastin 1)
- FMN1 (formin 1)
- C6orf15 (chromosome 6 open reading frame 15)
- PFN4 (profilin family member 4)
- PFN2 (profilin 2)
- PFN1 (profilin 1)
- EXOC1 (exocyst complex component 1)
- SPIRE1 (spire type actin nucleation factor 1)
- AMPH (amphiphysin)
- WIPF1 (WAS/WASL interacting protein family member 1)
- TPM1 (tropomyosin 1)
- TMOD4 (tropomodulin 4)
- FCHO1 (FCH and mu domain containing endocytic adaptor 1)
- PLXNB3 (plexin B3)
- WIPF3 (WAS/WASL interacting protein family member 3)
- FBP1 (fructose-bisphosphatase 1)
- CCT7 (chaperonin containing TCP1 subunit 7)
- ACTR2 (actin related protein 2)
- SEMA5A (semaphorin 5A)
- RMND5A (required for meiotic nuclear division 5 homolog A)
- VPS52 (VPS52 subunit of GARP complex)
- NMUR2 (neuromedin U receptor 2)
- CDC42 (cell division cycle 42)
- EPS15 (epidermal growth factor receptor pathway substrate 15)
- AAK1 (AP2 associated kinase 1)
- FMNL1 (formin like 1)
- FSCN1 (fascin actin-bundling protein 1)
- WDR1 (WD repeat domain 1)
- ARPC2 (actin related protein 2/3 complex subunit 2)
- NEDD4L (NEDD4 like E3 ubiquitin protein ligase)
- ITSN1 (intersectin 1)
- SRC (SRC proto-oncogene, non-receptor tyrosine kinase)
- RAP2B (RAP2B, member of RAS oncogene family)
- SEPTIN5 (septin 5)
- SAR1A (secretion associated Ras related GTPase 1A)
- ARF3 (ARF GTPase 3)
- RAB1B (RAB1B, member RAS oncogene family)
- TIPARP (TCDD inducible poly(ADP-ribose) polymerase)
- FSCN3 (fascin actin-bundling protein 3)
- ARHGDIA (Rho GDP dissociation inhibitor alpha)
- FSCN2 (fascin actin-bundling protein 2, retinal)
- PLS3 (plastin 3)
- TAGLN (transgelin)
- GAK (cyclin G associated kinase)
- CDR1 (cerebellar degeneration related 1)
- HIP1R (huntingtin interacting protein 1 related)
- SNX9 (sorting nexin 9)
- WIPF2 (WAS/WASL interacting protein family member 2)
- MDH2 (malate dehydrogenase 2)
- MDH1 (malate dehydrogenase 1)
- PDXK (pyridoxal kinase)
- SEC63 (SEC63 protein translocation regulator)
- GSN (gelsolin)
- NCR3 (natural cytotoxicity triggering receptor 3)
- CAMKK2 (calcium/calmodulin dependent protein kinase kinase 2)
- RAB40AL (RAB40A like)
- BIN1 (bridging integrator 1)
- EXOC2 (exocyst complex component 2)
- ARHGAP18 (Rho GTPase activating protein 18)
- MYO1B (myosin IB)
- STARD13 (StAR related lipid transfer domain containing 13)
- NGF (nerve growth factor)
- MYH1 (myosin heavy chain 1)
- WASL (WASP like actin nucleation promoting factor)
- CTTN (cortactin)
- NHERF2 (NHERF family PDZ scaffold protein 2)
- ARHGAP1 (Rho GTPase activating protein 1)
- RAC2 (Rac family small GTPase 2)
- ATP2B2 (ATPase plasma membrane Ca2+ transporting 2)
- MYO5A (myosin VA)
- IARS1 (isoleucyl-tRNA synthetase 1)
- FBXW7 (F-box and WD repeat domain containing 7)
- CARS1 (cysteinyl-tRNA synthetase 1)
- RAC3 (Rac family small GTPase 3)
- RAC1 (Rac family small GTPase 1)
- F12 (coagulation factor XII)

Set: actin cortical patch
An endocytic patch that consists of an actin-containing structure found at the plasma membrane in cells; formed of networks of branched actin filaments that lie just beneath the plasma membrane and assemble, move, and disassemble rapidly. An example of this is the actin cortical patch found in Saccharomyces cerevisiae. (Gene Ontology, GO_0030479)
